microRNA family (representative): cel-miR-4814
Species: Caenorhabditis elegans
Database: TargetScan Worm 6.2
Method: predicted from conserved seed matches in 3' UTRs; 8mer sites are usually the strongest, then 7mer-m8 and 7mer-A1

Predicted targets with a conserved site (60):
- 6-phosphofructo-2-kinase
- C26B9.1 (BPH_2 domain-containing protein;PH domain-containing protein)
- C33A12.3 (DUF309 domain-containing protein;UPF0462 protein C4orf33 homolog)
- C46F11.6 (Ubiquitin-like protein)
- cct-4 (T-complex protein 1 subunit delta)
- ceh-14 (LIM/homeobox protein ceh-14)
- cgh-1 (ATP-dependent RNA helicase cgh-1)
- cki-1 (Cyclin-dependent kinase inhibitor 1)
- cpg-3 (Chondroitin proteoglycan 3)
- cup-2 (Derlin-1)
- cut-1 (Cuticlin-1)
- dep-1 (Receptor-type tyrosine-protein phosphatase dep-1)
- dma-1 (LRRCT domain-containing protein)
- ehs-1 (Eps15 (endocytosis protein) Homologous Sequence)
- F26F12.3 (IBR domain-containing protein)
- F29B9.5 (Thioredoxin domain-containing protein)
- F45D3.4 (uncharacterized protein)
- fkh-7 (Fork-head domain-containing protein)
- idpp-15 (Intrinsically disordered protein, expressed in pharynx 15;Prion-like-(Q/N-rich)-domain-bearing protein)
- ima-3 (Importin subunit alpha-3)
- inx-1 (Innexin)
- K03B4.2 (HUN domain-containing protein)
- lec-2 (32 kDa GBP;Galectin)
- let-92 (Serine/threonine-protein phosphatase 2A catalytic subunit)
- lin-14 (Protein lin-14)
- M60.7 (SOCS box domain-containing protein)
- mbl-1 (Muscleblind-like protein)
- mdt-28 (Coiled-coil domain-containing protein mdt-28)
- mua-3 (Transmembrane cell adhesion receptor mua-3)
- nhr-31 (Nuclear hormone receptor family member nhr-31)
- nlp-11 (Neuropeptide-like peptide 11)
- nlp-71 (Neuropeptide-Like Protein)
- oaz-1 (Ornithine decarboxylase antizyme)
- ocrl-1 (Rho-GAP domain-containing protein)
- pat-2 (Integrin alpha pat-2)
- pqn-74 (Chitin-binding type-2 domain-containing protein)
- psme-4 (Proteasome activator complex subunit 4)
- puf-9 (PUM-HD domain-containing protein)
- pxf-1 (Rap guanine nucleotide exchange factor;Rap guanine nucleotide exchange factor 2)
- R07A4.2 (uncharacterized protein)
- R12A1.3 (BPTI/Kunitz inhibitor domain-containing protein;Kunitz/Bovine pancreatic trypsin inhibitor domain protein)
- rfip-1 (FIP-RBD domain-containing protein)
- rfip-2 (FIP-RBD domain-containing protein)
- scpl-1 (CTD small phosphatase-like protein 1)
- sek-1 (Dual specificity mitogen-activated protein kinase kinase sek-1)
- sel-9 (Suppressor/enhancer of lin-12 protein 9)
- slc-17.4 (Major facilitator superfamily (MFS) profile domain-containing protein)
- snb-1 (Synaptobrevin-1)
- spc-1 (Spectrin alpha chain)
- sym-2 (RNA-binding protein sym-2;RRM domain-containing protein)
- T13C5.2 (DUF281 domain-containing protein)
- T26A5.6 (UDENN domain-containing protein)
- taf-10 (Transcription initiation factor TFIID subunit 10)
- tmed-3 (GOLD domain-containing protein)
- trap-2 (Translocon-associated protein subunit beta)
- unc-58 (Potassium channel domain-containing protein;Uncoordinated protein 58)
- vab-3 (Paired box protein 6 homolog)
- vha-1 (V-type proton ATPase 16 kDa proteolipid subunit c 1)
- vps-72 (Vacuolar protein sorting-associated protein 72 homolog)
- ZC84.1 (uncharacterized protein)
